ZNF133 (zinc finger protein 133)
Homo sapiens, ChEA3 tissue library, pancreas

Content: genes co-expressed with the factor in samples of this tissue

Co-expressed genes (300):
NRIP2 PLA2G4B RP13-104F24.3 WASH6P SH3GL1P3 CDK3 WASH2P SPDYE10 SPDYE3 ATG4B FAM156B CDK10 AC093838.4 KAT2A MZF1 CCDC57 ANKS3 AC009237.8 RP11-252A24.2 RP13-104F24.1 POLR2J3 ZBTB48 IFT172 DTX2P1 AGAP4
RABL2A PLA2G6 AGAP6 ENOSF1 ARFGAP1 UPK3BL1 ZNF692 AGAP9 PHYKPL PCED1A ZNF337 YJU2B ELMOD3 MAPK8IP3 CPT1B ENGASE LLNLF-173C4.1 POLM DPH7 LCAT CCDC142 CDK5RAP3 GGA1 AGAP5 CLUHP3
DENND6B PLEKHM1P1 SPDYE16 CENPT POLR2J2 AFG3L1P IRF3 CDK18 PNKP RTEL1-TNFRSF6B MEF2B TBC1D3L MRI1 RP11-927P21.5 WASH7P TTLL3 PGGHG APBB3 NPIPB5 XAF1 GTF2IP20 RHOT2 TBC1D17 NEK8 ARRDC1
SDHAP1 NPIPB3 BIN3 RECQL5 RPSAP36 PMS2P3 D2HGDH AMT DNASE1 CHKB MAN2C1 FAM157A ECHDC2 CIAO3 KMT5C FCSK TNFRSF25 KIFC2 CICP14 CLASRP SIN3B URGCP SCAND2P RP11-514P8.6 ENTPD6
LY6G5B ALS2CL EXD3 POLL TEPSIN INTS11 SNRNP70 ZNF324B RP11-274B21.3 CYP2D6 JMJD7-PLA2G4B NAT9 LTB4R SLC8B1 ITFG2 ANKRD13D PHKG2 ZNF785 UCKL1 SLC27A1 AP1G2 ZNF276 FO538757.1 TAFAZZIN LLGL2
WASHC1 CNKSR1 CACNB1 SPDYE1 ATG16L2 ZNF707 RPS20P33 TAF1C AC145212.2 RDH13 ZNF500 KLF17P1 RP3-449O17.1 C1orf159 EGFL8 TRPM4 AGER MROH7-TTC4 ALKBH6 RRN3P3 PAPLN PILRB ACBD4 TOP6BL TMEM259
CCDC146 AC004951.5 TRMT1 TRPV1 LMBR1L LPIN3 HSF4 GTF2IP12 ING5 LLNLF-176F2.1 TUBGCP6 LIME1 RP11-34P13.15 ZBTB12BP CPSF1 FHOD1 TUBG2 CLK2 PNPLA7 JRK DGKA SELENOO CROCCP3 UBALD1 CHKB-CPT1B
SPDYE5 GLI4 SPPL2B SAP25 STK36 GDPD3 NPIPA7 TSC2 FHIP2B FCHSD1 SLC23A3 RP4-800G7.2 WBP1 SYTL1 RP11-231C14.4 ELMO3 XXBAC-B562F10.11 IDUA RP11-616K22.1 VPS28 STAG3L3 SETDB1 FAM193B CSAD CCNL2
ANKMY1 MAU2 SH2B1 ZNF526 GSDMB HDAC10 ASS1P2 RGL2 RP11-141C7.2 ZNF233 BMS1P22 RP11-175B9.2 NSUN5P1 WDR13 NKTR ULK3 NEIL1 SLC71A3P PROSER3 AC007000.10 BICDL2 ZNF224 SGSM2 DIS3L2 TEN1-CDK3
DHX34 SULT1A3 ZNF841 CUL9 RP11-155N3.4 NRDE2 CCDC24 MROH1 AC006978.6 RP11-848G14.5 TMEM198B TNFRSF14 MAST2 SZT2 ANKZF1 DPRXP4 OR1L6 ZNF415P1 ZNF440 RP11-206L10.2 PTK6 VPS9D1 ZFTRAF1 NFKBID SPDYE2B
SPSB3 CXXC1 ZACN HOOK2 MKNK1 IGHMBP2 RGS12 NUTM2G CROCC STAG3L2 ZNF587 N4BP2L2 ARHGEF1 SLC26A6 ZNF335 TCF25 RAB40C ADCK5 MSH5 TRADD PFN1P8 ZNF789 HGS APBA3 TRIM52
CATSPER2 SYMPK SUMO4 NOD1 ACCS DGLUCY DOCK6 DNAH1 MYO15B AHSA2P DHRS1 CCDC157 RP11-793H13.10 ERN2 TYK2 AC007327.6 PIDD1 SH3GL1P1 TMEM175 FAAH ZNF266 IL17RC PABPC1L EPS8L2 WDR90
